Organism: Homo sapiens
Source: miEAA, MNDR precursor

microRNAs (412):
hsa-let-7e, hsa-mir-711, hsa-mir-214, hsa-mir-302c, hsa-mir-130a, hsa-mir-564, hsa-mir-147a, hsa-mir-596, hsa-mir-495, hsa-mir-29c, hsa-mir-602, hsa-mir-527, hsa-mir-518e, hsa-mir-30d, hsa-mir-4257, hsa-mir-151a, hsa-mir-2861, hsa-mir-208a, hsa-mir-3163, hsa-mir-1183, hsa-mir-505, hsa-mir-185, hsa-mir-498, hsa-mir-17, hsa-mir-217,
hsa-mir-361, hsa-mir-622, hsa-mir-100, hsa-mir-1266, hsa-mir-298, hsa-mir-628, hsa-mir-617, hsa-mir-874, hsa-mir-507, hsa-mir-1179, hsa-mir-1181, hsa-mir-758, hsa-mir-345, hsa-mir-619, hsa-mir-1471, hsa-mir-518f, hsa-mir-96, hsa-mir-517a, hsa-mir-1228, hsa-mir-331, hsa-mir-765, hsa-mir-210, hsa-mir-718, hsa-mir-376c, hsa-mir-378c,
hsa-mir-660, hsa-mir-23a, hsa-mir-646, hsa-mir-517c, hsa-mir-367, hsa-mir-106b, hsa-mir-625, hsa-mir-221, hsa-mir-506, hsa-mir-616, hsa-mir-600, hsa-mir-122, hsa-mir-448, hsa-mir-744, hsa-mir-1273c, hsa-mir-370, hsa-mir-520e, hsa-mir-500a, hsa-mir-1323, hsa-mir-378i, hsa-mir-324, hsa-mir-130b, hsa-mir-147b, hsa-let-7d, hsa-mir-139,
hsa-mir-148a, hsa-mir-766, hsa-mir-133b, hsa-mir-431, hsa-mir-98, hsa-mir-1469, hsa-mir-520f, hsa-mir-20b, hsa-mir-598, hsa-mir-299, hsa-mir-492, hsa-mir-1827, hsa-mir-338, hsa-mir-30b, hsa-mir-591, hsa-mir-526b, hsa-mir-26b, hsa-mir-708, hsa-mir-451b, hsa-mir-642a, hsa-mir-381, hsa-mir-140, hsa-mir-383, hsa-let-7i, hsa-mir-152,
hsa-mir-518c, hsa-mir-28, hsa-mir-488, hsa-mir-372, hsa-mir-561, hsa-mir-339, hsa-mir-1293, hsa-mir-532, hsa-mir-873, hsa-mir-661, hsa-mir-1207, hsa-mir-146a, hsa-mir-371a, hsa-mir-33b, hsa-mir-154, hsa-mir-1305, hsa-mir-99a, hsa-mir-18b, hsa-mir-1301, hsa-mir-1202, hsa-mir-95, hsa-mir-497, hsa-mir-542, hsa-mir-493, hsa-mir-572,
hsa-mir-222, hsa-mir-650, hsa-mir-1236, hsa-mir-93, hsa-mir-433, hsa-mir-633, hsa-mir-27b, hsa-mir-146b, hsa-mir-142, hsa-mir-141, hsa-mir-92b, hsa-mir-1234, hsa-mir-624, hsa-mir-191, hsa-mir-182, hsa-mir-503, hsa-mir-429, hsa-mir-451a, hsa-mir-487a, hsa-mir-202, hsa-mir-1229, hsa-mir-657, hsa-mir-197, hsa-mir-422a, hsa-mir-21,
hsa-let-7c, hsa-mir-183, hsa-mir-198, hsa-mir-1290, hsa-mir-378h, hsa-mir-377, hsa-mir-301b, hsa-mir-2110, hsa-mir-204, hsa-mir-149, hsa-mir-215, hsa-mir-181d, hsa-mir-589, hsa-mir-127, hsa-mir-346, hsa-mir-362, hsa-mir-519e, hsa-mir-668, hsa-mir-99b, hsa-mir-3186, hsa-mir-675, hsa-mir-34c, hsa-mir-19a, hsa-mir-23b, hsa-mir-520c,
hsa-mir-30a, hsa-mir-1909, hsa-mir-635, hsa-mir-208b, hsa-mir-500b, hsa-mir-551a, hsa-mir-205, hsa-mir-520h, hsa-mir-374a, hsa-mir-3151, hsa-mir-1260a, hsa-mir-501, hsa-mir-577, hsa-mir-425, hsa-mir-192, hsa-mir-663a, hsa-mir-1296, hsa-mir-499b, hsa-mir-935, hsa-mir-325, hsa-mir-499a, hsa-mir-15a, hsa-mir-603, hsa-mir-508, hsa-mir-297,
hsa-mir-519d, hsa-mir-638, hsa-mir-216a, hsa-mir-125a, hsa-mir-376b, hsa-mir-510, hsa-mir-647, hsa-mir-574, hsa-mir-652, hsa-mir-1303, hsa-mir-502, hsa-mir-520b, hsa-mir-454, hsa-mir-3940, hsa-mir-592, hsa-mir-342, hsa-mir-301a, hsa-mir-3196, hsa-mir-132, hsa-mir-1231, hsa-mir-328, hsa-mir-195, hsa-mir-184, hsa-mir-490, hsa-mir-641,
hsa-mir-449c, hsa-mir-605, hsa-mir-491, hsa-mir-3148, hsa-mir-1299, hsa-mir-335, hsa-mir-615, hsa-mir-330, hsa-mir-432, hsa-mir-340, hsa-mir-570, hsa-mir-200c, hsa-mir-216b, hsa-mir-188, hsa-mir-511, hsa-mir-10b, hsa-mir-373, hsa-mir-302a, hsa-mir-326, hsa-mir-302d, hsa-mir-632, hsa-mir-181c, hsa-mir-32, hsa-mir-31, hsa-mir-513b,
hsa-mir-20a, hsa-mir-769, hsa-mir-933, hsa-mir-212, hsa-mir-1322, hsa-mir-1286, hsa-mir-134, hsa-mir-629, hsa-mir-375, hsa-mir-504, hsa-mir-365a, hsa-mir-144, hsa-mir-663b, hsa-mir-320e, hsa-mir-455, hsa-mir-378g, hsa-mir-614, hsa-mir-519b, hsa-mir-34b, hsa-mir-193b, hsa-mir-922, hsa-mir-621, hsa-mir-1245b, hsa-mir-151b, hsa-mir-1258,
hsa-mir-137, hsa-mir-449a, hsa-mir-411, hsa-mir-627, hsa-mir-410, hsa-mir-211, hsa-mir-33a, hsa-mir-569, hsa-mir-2355, hsa-mir-630, hsa-mir-640, hsa-mir-885, hsa-mir-379, hsa-mir-611, hsa-mir-1180, hsa-mir-610, hsa-let-7g, hsa-mir-382, hsa-mir-483, hsa-mir-584, hsa-mir-1224, hsa-mir-520a, hsa-mir-196b, hsa-mir-582, hsa-mir-1227,
hsa-mir-369, hsa-mir-1246, hsa-mir-22, hsa-mir-944, hsa-mir-126, hsa-mir-378b, hsa-mir-671, hsa-mir-148b, hsa-mir-378f, hsa-mir-378e, hsa-mir-520g, hsa-mir-487b, hsa-mir-302f, hsa-mir-548c, hsa-mir-942, hsa-mir-193a, hsa-mir-374b, hsa-mir-135b, hsa-mir-296, hsa-mir-489, hsa-mir-302e, hsa-mir-1245a, hsa-mir-320a, hsa-mir-519c, hsa-mir-300,
hsa-mir-223, hsa-mir-224, hsa-mir-15b, hsa-mir-1297, hsa-mir-642b, hsa-mir-583, hsa-mir-612, hsa-mir-452, hsa-mir-1249, hsa-mir-518b, hsa-mir-143, hsa-mir-423, hsa-mir-190b, hsa-mir-648, hsa-mir-378a, hsa-mir-545, hsa-mir-524, hsa-mir-523, hsa-mir-1275, hsa-mir-513c, hsa-mir-520d, hsa-mir-337, hsa-mir-1256, hsa-mir-187, hsa-mir-25,
hsa-mir-424, hsa-mir-590, hsa-mir-323a, hsa-mir-595, hsa-mir-654, hsa-mir-199b, hsa-mir-450b, hsa-mir-599, hsa-mir-365b, hsa-mir-323b, hsa-mir-485, hsa-mir-200b, hsa-mir-29a, hsa-mir-601, hsa-mir-494, hsa-mir-10a, hsa-mir-449b, hsa-mir-557, hsa-mir-107, hsa-mir-571, hsa-mir-30e, hsa-mir-34a, hsa-mir-567, hsa-mir-302b, hsa-mir-18a,
hsa-mir-136, hsa-mir-539, hsa-mir-1247, hsa-mir-659, hsa-let-7b, hsa-mir-593, hsa-mir-548b, hsa-mir-150, hsa-mir-544b, hsa-mir-421, hsa-mir-484, hsa-mir-145, hsa-mir-522, hsa-mir-525, hsa-mir-384, hsa-mir-575, hsa-mir-1287, hsa-mir-637, hsa-mir-938, hsa-mir-636, hsa-mir-1271, hsa-mir-655, hsa-mir-767, hsa-mir-662, hsa-mir-608,
hsa-mir-1915, hsa-mir-186, hsa-mir-658, hsa-mir-552, hsa-mir-544a, hsa-mir-190a, hsa-mir-363, hsa-mir-760, hsa-mir-106a, hsa-mir-4306, hsa-mir-200a, hsa-mir-409

microRNA set: Lymphoma extranodal nk-t-cell
